microRNA set: LINC00319
Species: Homo sapiens
Database: miEAA, NPInter mature

microRNAs (4):
hsa-miR-491-3p, hsa-miR-134-5p, hsa-miR-106a-3p, hsa-miR-3118
